Organism: Canis lupus familiaris
Source: Gene Ontology annotations
Aspect: cellular component
Evidence codes: IEA electronic annotation

Genes annotated directly (3):
- IFT172 (intraflagellar transport 172): located in, IEA
- NME8 (NME/NM23 family member 8): located in, IEA
- PITHD1 (PITH domain containing 1): located in, IEA

GO term: sperm cytoplasmic droplet
A small amount of cytoplasm surrounded by a cell membrane that is generally retained in spermatozoa after spermiogenesis, when the majority of the cytoplasm is phagocytosed by Sertoli cells to produce what are called residual bodies. Initially, the droplet is located at the neck just behind the head of an elongated spermatid. During epididymal transit, the cytoplasmic droplet migrates caudally to the annulus at the end of the midpiece; the exact position and time varies by species. The cytoplasmic droplet consists of lipids, lipoproteins, RNAs, a variety of hydrolytic enzymes, receptors, ion channels, and Golgi-derived vesicles. The droplet may be involved in regulatory volume loss (RVD) at ejaculation, and in most species, though not in humans, the cytoplasmic droplet is lost at ejaculation. Note that the cytoplasmic droplet is distinct from 'excessive residual cytoplasm' that sometimes remains in epididymal spermatozoa, particularly when spermiogenesis has been disrupted.
Identifier: GO:0097598
Synonyms: sperm residual cytoplasm
Parent terms: is a cytoplasmic vesicle
